Gene list: SLC4A10
Species: Homo sapiens
Database: Enrichr library Enrichr Submissions TF-Gene Coocurrence
Set type: genes that most often occur with a transcription factor in gene lists submitted by users
Resource: http://amp.pharm.mssm.edu/Enrichr

Genes (299):
NPTX1, CNKSR2, B3GALT2, ATP1B1, GRIA1, CHL1, SERPINI1, PCLO, GRM5, NLGN1, DLGAP2, MLF2, MRTFA, PDE4B, ATP1A3, CACNA1C, KCNC2, SNAP91, ITPR1, ADGRL3, GRIN2A, KCNH1, DLG2, SOX5, SLC6A1,
CAMK4, RIMBP2, ADGRV1, AK5, PLCB4, NPPC, NCAM1, CADM3, STXBP5L, DPP6, PRG2, ASTN1, ATRNL1, ADGRB3, GPM6A, NTM, NBEA, AKAP6, CACNB4, CNTN4, NCALD, NRXN3, RAPGEF4, NR3C2, SLC2A13,
SCN8A, CSRNP3, PRKCB, CHRM3, CNTN3, GRIA2, SYT1, CPAMD8, MAP2, PCSK2, GNAO1, SORBS2, SLC6A17, NRCAM, SPOCK3, FMN2, ALCAM, NELL2, SYT4, MAPK10, DSCAM, CNR1, LHFPL3, TRHDE, OLFM1,
FAM171B, CADM2, FSTL5, MEF2C, TRPM3, ENPP2, FGF12, CTNNA2, PAEP, SH3GL2, NRXN1, PRUNE2, KIF5C, CACNA1B, GRIK2, ADAM22, HOOK1, MYT1L, NELL1, OLFM3, PKN1, BRINP3, RYR2, SYT13, EGR1,
EPHA7, PCDHB16, OPCML, RGS4, CLSTN2, ERBB4, STMN2, SCN1A, CAMTA1, RAP1GAP2, CADPS2, DYNC1I1, REPS2, SCN3A, SCG2, DOCK10, KIAA1217, GABRA1, SYNE1, GRIA3, LGALS12, DNAJC6, GAP43, PTPRD, GPR158,
LRP1B, PSD3, KCNMA1, FGF14, DIRAS2, ATP2B3, RAB27B, GAD1, ELAVL2, GRM7, KCND2, CACNB2, PPM1E, PAK3, CACNA1A, UNC80, CNTN5, LPAR1, PXDN, HLF, PTP4A3, RBFOX1, ESRRG, KALRN, RIMS1,
SLC24A3, RGS7, VSNL1, CADPS, PPP3CA, RTN1, GAD2, KCNIP4, ENO2, GABRG2, CNTNAP2, HDAC9, PCDH7, MAP1B, BHLHE40, RELN, SLC24A2, SLC1A2, ANK2, RALYL, RASGRP1, SLC12A5, TENM1, EEF1A2, CACNA2D3,
GRIA4, PRICKLE2, KCNQ5, NOL4, ANKS1B, GLRB, ANK1, VSTM2A, LONRF2, RASGRF2, AMPH, NEGR1, HECW1, ROBO2, CDH18, PTPRN, DPYSL2, DGKB, TNR, ARPP21, ROBO1, NAPB, CHGB, LRRC7, SGIP1,
PDE4D, SNAP25, FMN1, DCC, SPARCL1, SPHKAP, DMD, CHD6, HCN1, RAB3C, CHN1, CDK14, DPP10, NEFL, SORL1, LSAMP, DLC1, DPP4, CNTN1, PPP2R2B, ANK3, SUSD4, EDIL3, CACNA1E, ATP8A2,
NCAM2, ADCY2, NAV3, ATP2B1, MYO5A, DNER, DNM3, SV2B, CDH8, RGS7BP, PCDH9, FAM135B, PDE1A, RPH3A, ADCY1, PTPRN2, PTPRT, GABRB3, DMXL2, ERC2, NCOA3, ANO3, CTNND2, KCNJ3, DCLK1,
ELAVL4, PLCB1, LGI1, SLC4A4, BRINP1, SPOCK1, PRNP, LRRTM4, NCKAP5, SERPINB8, KCNQ3, KCNB1, EPHA4, SLC8A1, NMNAT2, NRSN1, GABRB2, SEMA6D, CADM1, SYP, FZD9, PPFIA2, CSMD1, XKR4, CAMK2B,
DDR2, RORA, SCN2A, CLU, HPCAL4, VAT1L, SYTL2, LRRC4C, RIMS2, SYNPR, DLGAP1, GABBR2, ATP2B2, CSMD3, CELF4, GRIN2B, EPHA5, ATP8A1, CACNA2D1, FRMPD4, UNC5D, CDH19, NTRK2, CHEK2
